GO term: mitochondrial alanyl-tRNA aminoacylation
Species: Mus musculus
Database: Gene Ontology annotations
Description: The process of coupling alanine to alanyl-tRNA in a mitochondrion, catalyzed by alanyl-tRNA synthetase. In tRNA aminoacylation, the amino acid is first activated by linkage to AMP and then transferred to either the 2'- or the 3'-hydroxyl group of the 3'-adenosine residue of the tRNA.
Identifier: GO:0070143
Parent terms: is a alanyl-tRNA aminoacylation; is a tRNA aminoacylation for mitochondrial protein translation
Aspect: biological process
Evidence codes: IBA biological aspect of ancestor; IEA electronic annotation; ISO sequence orthology

Genes annotated directly (1):
- Aars2 (alanyl-tRNA synthetase 2, mitochondrial): involved in, IBA; IEA; ISO
